gonosomal inheritance
Homo sapiens, Harmonizome dataset HPO Gene-Disease Associations

A mode of inheritance that is observed for traits related to a gene encoded on the sex chromosomes. (Human Phenotype Ontology, HP_0010985)

Link: http://compbio.charite.de/hpoweb/showterm?id=HP:0010985
Set type: phenotype
Association: gene-phenotype associations by mapping disease genes to disease phenotypes
Measurement: association by data aggregation

Genes (206):
NDP EDA L1CAM ZNF81 POLA1 ARAF CASK PRPS1 AR F8 NLGN4X ATRX CFP DKC1 CLIC2 SYN1 IL2RG S100G PHKA2 SOX3 UPF3B LAMP2 NDUFAF5 PHEX NDUFA11
BCAP31 NAA10 COX7B EBP IGBP1 RS1 TIMM8A MCF2 RBM10 FOXO4 DCX RENBP NEXMIF PLS3 HDAC6 LMNA PHKA1 ABCB7 NDUFA1 ARHGEF6 GRPR GDI1 PDK3 OPHN1 ZFX
BRWD3 ANOS1 ALG13 NR0B1 NSDHL PGK1 WDR45 SLC10A3 ALAS2 MID1 GABRA3 MAGT1 AMELY CHM HCFC1 AFF2 OPN1MW UBE2A SMS TRAPPC2 CDKL5 FMR1 UBA1 TBX22 GK
F9 FRMD7 HPRT1 NHS PIGA SLC16A2 RPGR NUBPL NDUFAF1 ZIC3 CACNA1F ATP7A WAS ATP6AP2 ARX SYP AMER1 ATP2B3 KDM6A FGF16 ZDHHC15 SRY RAB40AL CLCN5 USP9Y
AIFM1 SH2D1A SAT1 NDUFS4 SMPX BTK KDM5D MTM1 OPN1LW GLA SMC1A ZDHHC9 SHOX MAOB ARHGEF9 CD40LG NDUFS3 NDUFS2 NYX GPC3 COL4A6 GPR179 NDUFAF2 HMGB3 AMELX
RPS6KA3 FGD1 OTC ABCD1 MBTPS2 PCDH19 TSPAN7 RPS4X MED12 ZC4H2 STS PHF6 PFKFB1 SLC6A8 RAB39B NDUFS1 FTSJ1 NDUFAF3 CUL4B GATA1 HSD17B10 GPR143 GJB1 FLNA PLP1
CYBB DAZ1 OCRL DMD NDUFAF4 GRIA3 FANCB FOXRED1 SERPINA7 ZNF711 COL4A5 HUWE1 NDUFV2 HDAC8 PDHA1 AP1S2 CSF2RA TAF1 TAFAZZIN RPS4Y1 PQBP1 ARSL DLG3 FOXP3 IDS
IKBKG OFD1 XIAP MAMLD1 CHRDL1 CDR1 IL1RAPL1 FHL1 EMD SLC35A2 PAK3 HCCS MAOA SLC9A6 ELK1 PORCN NDUFB9 MECP2 ACSL4 NDUFB3 IQSEC2 IGSF1 MITF EFNB1 NDUFV1
TYR NDUFS6 KDM5C AVPR2 POU3F4 BCOR
